Organism: Homo sapiens
Source: Rat Genome Database disease ontology annotations
Evidence codes: ISO sequence orthology

Genes annotated directly (1):
- CRB1 (crumbs cell polarity complex component 1): ISO PMID:25878282

Disease: Idiopathic Juxtafoveal Retinal Telangiectasia
Identifier: DOID:9007488
Parent terms: is a retinal telangiectasia
